Gene set: nuclear migration (GO:0007097)
Species: Caenorhabditis elegans
Database: WormEnrichr library Coexpression Predicted GO Biological Process 2018
Set type: genes predicted for the term from their co-expression with genes already linked to it

Genes (72):
cdl-1, capg-1, lat-1, ddx-15, emb-5, hel-1, cnt-2, pig-1, mcm-7, ced-9, cku-70, csk-1, saps-1, scc-3, wee-1.3, panl-3, dao-5, vbh-1, hrpa-1, pkn-1, wnk-1, pqe-1, smc-4, xpo-1, hda-3,
npp-10, zen-4, dog-1, let-92, lag-1, noca-1, ztf-8, mat-1, pbrm-1, set-2, let-526, scc-1, aap-1, aph-1, swsn-1, dpy-26, cam-1, his-72, pola-1, him-1, top-2, tlk-1, lin-54, tam-1, hmg-1.2,
cyk-4, cht-1, cdc-25.2, math-33, spdl-1, spt-5, lin-13, ddx-17, sur-2, sam-4, isw-1, let-711, ani-1, asd-1, elof-1, sys-1, dscc-1, egl-27, zipt-3, spk-1, ced-4, lex-1
